microRNA set: GS1-251I9.4
Species: Homo sapiens
Database: miEAA, NPInter mature

microRNAs (30):
- hsa-miR-106a-3p
- hsa-miR-10a-3p
- hsa-miR-1251-5p
- hsa-miR-136-3p
- hsa-miR-139-3p
- hsa-miR-141-3p
- hsa-miR-145-3p
- hsa-miR-186-3p
- hsa-miR-200a-5p
- hsa-miR-202-3p
- hsa-miR-204-3p
- hsa-miR-218-1-3p
- hsa-miR-331-3p
- hsa-miR-339-5p
- hsa-miR-340-5p
- hsa-miR-362-5p
- hsa-miR-369-3p
- hsa-miR-374a-3p
- hsa-miR-374b-3p
- hsa-miR-376c-3p
- hsa-miR-384
- hsa-miR-409-5p
- hsa-miR-410-3p
- hsa-miR-425-5p
- hsa-miR-4676-3p
- hsa-miR-4782-5p
- hsa-miR-486-3p
- hsa-miR-500b-5p
- hsa-miR-5195-3p
- hsa-miR-542-3p
